Transcription factor: Fosl1 (fos-like antigen 1) (part 2 of 3)
Species: Mus musculus
Database: UniBind robust binding sites
Method: ChIP-seq peaks with a well-placed motif match, within 1000 bases of a transcription start site; from most of the collection's experiments

Genes with a site, most supported first, continued:
Gm11172, ENSMUSG00000085732, Gm9961, Mrtfb, Ntan1, ENSMUSG00000099314, ENSMUSG00000089207, Ppm1f, Gm49595, Sdf2l1, P2rx6, Lrrc74b, Ranbp1, Trmt2a, Septin5, Parl, Alg3, Eef1akmt4, Eef1ece2, Psmd2, Gm16863, Map3k13, Gm49582, Crygs, ENSMUSG00000084439,
Lpp, Mir28a, Gm4524, AU015336, Ccdc50, Gm49636, ENSMUSG00000116946, Ppp1r2, Wdr53, Fbxo45, Lmln, Umps, Gm15829, Mylk, ENSMUSG00000116840, Fam162a, Mix23, Ildr1, ENSMUSG00000092636, ENSMUSG00000104844, Tigit, Ccdc191, Qtrt2, Boc, Mir3081,
Phldb2, Dzip3, Gm29686, Gm25723, ENSMUSG00000116919, ENSMUSG00000116999, Abi3bp, Tfg, Tomm70a, Gm9584, Gm18550, Robo1, Gm30790, D16Ertd472e, Mir155hg, Mrpl39, App, Adamts1, Gm32624, Usp16, Gm49704, Il10rb, Atp5po, ENSMUSG00000087190, ENSMUSG00000116834,
Cbr3, ENSMUSG00000116927, Gm31641, Zbtb21, Cldn20, Synj2, Serac1, Gtf2h5, Dynlt1c, Ezr, ENSMUSG00000116644, ENSMUSG00000023809, Fndc1, Mpc1, ENSMUSG00000085705, ENSMUSG00000116940, Chd1, BC002059, Zfp51, Gm49691, Zfp52, Zfp820, Zfp40, 6330415G19Rik, Tnfrsf12a,
Tsc2, Nthl1, Nherf2, Mrps34, Nme3, Clcn7, Unkl, Ube2i, Gm50274, Cuta, Gm26724, Gm10505, Hmga1, Gm49774, Rps10, ENSMUSG00000087387, Gm49804, Ilrun, Snrpc, Gm49897, Rpl10a, Gm49889, Fkbp5, Kctd20, ENSMUSG00000117080,
ENSMUSG00000117007, Rab44, Gm26885, Ccdc167, ENSMUSG00000117434, ENSMUSG00000086534, Wdr4, Gm50103, Akap8l, ENSMUSG00000092512, AA388235, Hsd17b8, ENSMUSG00000092383, Tnxb, Dxo, Whr1, C2, Gm20547, Neu1, Snord52, Hspa1b, Vwa7, ENSMUSG00000096022, Clic1, Ddx39b,
Gm22589, 2300002M23Rik, Sfta2, Gtf2h4, 4833427F10Rik, Ppp1r18, Mrps18b, Ppp1r10, ENSMUSG00000092368, Trim39, Rnf39, Ppp1r11, Or2h2, ENSMUSG00000092340, 1700071M16Rik, Rcan2, F630040K05Rik, Tjap1, Ptk7, Pex39, Rab5a, Kat2b, Yju2, Gm16712, Sema6b,
Plin3, Dus3l, Twsg1, Rab12, Gm36201, ENSMUSG00000073374, Gm16519, Gm49909, Emilin2, Smchd1, Spdyaos, Wdr43, Gm18068, Xdh, Gm31645, Birc6, Gm26124, Gm50034, Vit, Atl2, Galm, ENSMUSG00000117375, Cdkl4, Slc8a1, ENSMUSG00000117446,
Six2, Prkce, Mcfd2, Calm2, ENSMUSG00000105064, Gm50024, Svil, Zeb1, ENSMUSG00000063087, ENSMUSG00000103138, Arhgap12, ENSMUSG00000117359, ENSMUSG00000092097, ENSMUSG00000117641, Gm25116, Cabyr, ENSMUSG00000117536, Aqp4, Garem1, Mir6360, Rprd1a, Slc39a6, Mocos, Sap130, Wdr33,
Proc, Map3k2, Reep5, Snhg4, Cystm1, Hbegf, Ankhd1, Tmco6, Pcdhgc5, Gm38182, Hdac3, Rell2, Fchsd1, Pcdh1, Gnpda1, ENSMUSG00000085289, Nr3c1, Gm50397, Gm41708, Yipf5, Kctd16, ENSMUSG00000117674, Sh3rf2, ENSMUSG00000117926, Spink6,
Tnfaip8, ENSMUSG00000086600, Lox, Cep120, Gm33732, ENSMUSG00000118153, Prrc1, Ctxn3, Dctn4, Ndst1, Pdgfrb, Slc26a2, Bvht, Grpel2, 1500015A07Rik, Gm50104, Gm50354, Gm50353, Gm22567, Gm50247, Seh1l, Gm26910, Zbtb7c, ENSMUSG00000118294, Ctdp1,
Zfp407, Cndp2, Gm50404, Tmx3, Ppp6r3, Chka, Aip, Tmem134, Lrfn4, Rbm14, Gm21992, Brms1, Yif1a, Gm25432, Fosl1, Efemp2, Kat5, Map3k11, Pcnx3, ENSMUSG00000098462, Gm37376, Tm7sf2, Atg2a, Gm50198, Sf1,
ENSMUSG00000079467, Plcb3, Fkbp2, Cox8a, Zfta, Hnrnpul2, Ttc9c, Ganab, Gm50345, Sdhaf2, Pepf, Cd6, Or5a21, ENSMUSG00000086213, Cntf, Cep78, C130060C02Rik, Gm50276, C730002L08Rik, 1110059E24Rik, Abhd17b, Tjp2, Gm16216, Smarca2, Gm35438,
Gm50425, ENSMUSG00000118374, Rnls, Ifit3b, Pcgf5, ENSMUSG00000089397, Sorbs1, Arhgap19, Frat2, R3hcc1l, Loxl4, Gm24400, Erlin1, Mrpl43, Twnk, ENSMUSG00000100417, Cuedc2, Slc68a1, Wbp1l, Pcgf6, Taf5, Gm50339, Gm26085, ENSMUSG00000118369, Gm16298,
Tcf7l2, Gm32441, Gm50270, Gm50285, Atrnl1, Gm50440, ENSMUSG00000053117, Grk5, Dclre1c, Frmd4a, Gm28641, Itih2, Il15ra, ENSMUSG00000099246, Stam, Stamos, Arl5b, Nsun6, Malrd1, Nebl, Mllt10, Dnajc1, Gm13346, Etl4, Arhgap21,
Gm13375, Tprn, Anapc2, Ssna1, C8g, Fbxw5, Nacc2, Gm23969, Pkn3, Zer1, Lrrc8a, ENSMUSG00000100747, Gm14471, BC005624, Usp20, Ncs1, Ass1, Qrfp, Nup214, Pomt1, ENSMUSG00000086216, Golga2, Swi5, Dnm1, Ciz1,
Slc25a25, Gm37169, Lrsam1, Rpl12, ENSMUSG00000085463, Gapvd1, Rabepk, B3galt9, Phf19, Gm13448, Dab2ip, Lhx6, Rabgap1, Gm13556, ENSMUSG00000108210, Psmb7, Gm13474, Wdr38, ENSMUSG00000085755, Gm16523, Qtman, Gm13467, Gm13481, Epc2, 1700057H21Rik,
Gm13491, Stam2, Acvr1, Upp2, ENSMUSG00000086578, Rbms1, Tank, Psmd14, Gm13616, ENSMUSG00000109667, Bbs5, Dcaf17, Mettl8, Dync1i2, Metap1d, Rapgef4, Chrna1os, Hoxd11, Zfp385b, Itga4, Nckap1, Zswim2, Ypel4, Kbtbd4, Ndufs3,
Psmc3, Pacsin3, Harbi1, Gm13780, ENSMUSG00000075020, Prr5l, Commd9, Fjx1, Platr14, Eif3m, Arl14ep, Gm13914, Muc15, Emc7, Fmn1, ENSMUSG00000085448, Gm13973, D330050G23Rik, Spred1, 4930412B13Rik, Gm36979, ENSMUSG00000093368, Srp14, Bmf, Gm28042,
Jmjd7, Cdan1, Ppip5k1, Frmd5, Spg11, Bloc1s6, Bloc1s6os, Sqor, Ctxn2, Usp8, Ncaph, Slc20a1, Slc4a11, Spef1, Cdc25b, Ap5s1, ENSMUSG00000082044, Cds2, Ankef1, Snx5, Mgme1, Zfp1001, 1700030C14Rik, Mcts2, Asxl1,
2500004C02Rik, E2f1, Phf20, Cnbd2, Gm14224, Rbl1, Dhx35, Mafb, Gm14221, Gm16751, Sgk2, Ift52, Oser1, ENSMUSG00000099632, Fitm2, ENSMUSG00000086179, Dnttip1, Elmo2, ENSMUSG00000085129, Gm17096, Ptpn1, ENSMUSG00000092849, Adnp, Zfp64, Aurka,
Cstf1, Gm14618, Adrm1, Dido1, Gm17308, Il7, Tpd52, Zbtb10, Fabp4, Snx16, Ca13, Mtfr1, Dnajc5b, Cpb1, Gm43675, Fndc3b, Mir466q, Mannr, ENSMUSG00000085702, Mir7008, Skil, Usp13, Mccc1, Mccc1os, Intu,
Hspa4l, Pgrmc2, D3Ertd751e, Sclt1, Slc7a11, ENSMUSG00000065070, Gm2447, Gm42898, Gm43472, Gm42842, Gm26671, Sucnr1, Mbnl1, ENSMUSG00000104489, Mme, Gm34240, Kcnab1, Tiparp, 4931440P22Rik, Lekr1, Ccnl1, Gm37305, Gm10291, 6430573P05Rik, Gm3513,
Gm26771, Trim2, Fbxw7, Cd1d1, Crabp2, Cct3, Tsacc, Khdc4, Gm43714, Gba1, Slc50a1, Zbtb7b, Gm15417, Adar, Il6ra, Gm42809, Hax1, Gm19710, S100a5, Sprr2k, Sprr1a, S100a11, ENSMUSG00000105708, H2bc21, H2ac20,
H2ac18, Gm20634, H4c14, Gm38227, Chd1l, Gm43075, Spag17, Gm12485, Gm43463, Vtcn1, Gm43465, Gm43135, Gm43061, Gm25199, Ptpn22, ENSMUSG00000084760, ENSMUSG00000088016, ENSMUSG00000084653, Lrif1, Rbm15, Strip1, ENSMUSG00000078604, Csf1, Gstm5, 4933431E20Rik,
Ampd2, Gm12500, Gnai3, Psma5, ENSMUSG00000085102, Sars1, Vav3, Vcam1, ENSMUSG00000105729, Dbt, ENSMUSG00000106455, Gm43608, Gm43607, Gm43157, Gclm, Gm43010, Mcub, Cyp2u1, ENSMUSG00000097761, Gm22322, Lamtor3, Gm43689, Dapp1, Gm43691, Mttp,
Adh7, Adh4, Gm43724, Gbp2, Gm43447, ENSMUSG00000104903, Odf2l, Bcl10, ENSMUSG00000077892, Gm16325, Ifi44l, Zzz3, Gm26456, Gm43527, Zranb2, ENSMUSG00000105834, Srsf11, Plag1, Chchd7, Sdcbp, Nsmaf, Plekhf2, Gm11823, Gm37355, Rmdn1,
Manea, Gm11915, Mdn1, Ube2j1, 4933421O10Rik, Pnrc1, Akirin2, Aco1, Tzmp1, Topors, ENSMUSG00000082008, Dnaja1, Mir207, Vcp, Grhpr, Fbxo10, ENSMUSG00000085876, Ccdc180, Tdrd7, Trmo, Col15a1, ENSMUSG00000098518, ENSMUSG00000083735, ENSMUSG00000086267, Tmem245,
Lpar1, Ecpas, Ptbp3, ENSMUSG00000046145, Inip, Slc31a1, Fkbp15, Prpf4, Cdc26, Rgs3, Gm11228, Nfib, Ttc39b, Gm12421, Adamtsl1, Klhl9, Gm26566, Wincr1, Gm12609, Mysm1, ENSMUSG00000086251, Patj, Gm12681, Ror1, 0610043K17Rik,
Gm12798, Gm26047, ENSMUSG00000106163, Pars2, Acot11, Slc1a7, Tut4, Orc1, Prpf38a, Cc2d1b, Gm12743, Mir761, Faf1, Stil, Efcab14, Nsun4, Urod, Eif2b3, Dynlt4, ENSMUSG00000095676, Tmem53, Armh1, Eri3, 9530034E10Rik, Med8,
Szt2, Ybx1, Gm37817, Gm23540, Rlf, 4933427I04Rik, ENSMUSG00000086275, Gnl2, Snip1, Oscp1, Adprs, Ago3, Ago1, Gjb3, ENSMUSG00000087575, Khdrbs1, ENSMUSG00000073753, Gm23845, 1700003M07Rik, Tmem200b, Gm12992, Gm50475, Snora16a, Snhg12, ENSMUSG00000105911,
Rcc1, Sesn2, Smpdl3b, Ppp1r8, Pigv, Mtfr1l, Man1c1, Clic4, Hnrnpr, Tex46, Gm12986, Gm22180, Rap1gapos, Mul1, ENSMUSG00000087943, ENSMUSG00000092909, Rcc2, Crocc, Hspb7, Fblim1, Ddi2, Pramel12, ENSMUSG00000028590, Zfp984, Mthfr,
Ube4b, Ctnnbip1, Gm24381, ENSMUSG00000084807, Mir34a, Gm37795, Park7, Gpr153, Rpl22, Pank4, Cfap74, Slc35e2, Mib2, Mxra8, Mxra8os, Plekhn1, ENSMUSG00000106658, Lrrd1, Wdr46-ps, ENSMUSG00000105864, Cdk14, Steap2, Steap1, Sema3a, Gm42451,
Sema3c, Fam185a, Ccdc146, Srpk2, Klhl7, Atg9b, Cdk5, Slc4a2, Mir671, 1700022A21Rik, Gm26648, ENSMUSG00000089475, Rheb, Gm19088, Galnt11, ENSMUSG00000054116, Mpv17, Ift172, Fndc4, Gm43660, Mir3473e, Rbks, Babam2, Fam53a, ENSMUSG00000097271,
Nelfa, Nicol1, Sh3bp2, Nop14, Grk4, Htt, Mir3097, Grpel1, 2210406O10Rik, Gm42507, Bloc1s4, Gm43701, Rab28, Gm42552, Cd38, Gm43183, ENSMUSG00000105136, Gm43092, ENSMUSG00000029089, C130083M11Rik, Sod3, Pcdh7, 4932441J04Rik, Gm42482, 5830416I19Rik,
C030018K13Rik, Gm43792, Uchl1, Uchl1os, Gm43279, Gm43717, Cwh43, Lnx1, Gm42575, Arl9, Gm34648, Gm24524, Gm43432, Slc4a4, Odaph, Cxcl10, Nup54, Cnot6l, Bmp2k, Gm9484, ENSMUSG00000089809, Hnrnpd, 5430416N02Rik, ENSMUSG00000098711, ENSMUSG00000098793,
Gm42690, Lin54, ENSMUSG00000088742, Wdfy3, ENSMUSG00000106492, ENSMUSG00000106586, Aff1, Nudt9, Gm43545, Sparcl1, ENSMUSG00000097877, Rps15a-ps5, Zfp644, Gm28039, Evi5, Pcgf3, ENSMUSG00000081865, Ankle2, ENSMUSG00000104970, Galnt9, Pus1, Gm43676, Gm42489, Tmem119, Gm42797,
Ssh1, Tchp, Pop5, Coq5, Gm16064, Tbx3, ENSMUSG00000086847, Slc8b1, Oas3, Gm43069, Naa25, Tmem116, Erp29, Aldh2, Gm42879, Ppp1cc, Tctn1, Gm15842, Atp2a2, Camkk2, Gm43684, Gm43412, ENSMUSG00000087336, Clip1, Gm43797,
Denr, Ccdc62, Gm43661, Mphosph9, Mtrfr, Gm32585, Scarb1, Asl, Tpst1, Gm43187, Mettl27, Hip1, Tmem120a, Ywhag, Polr2j, Gm38082, Epo, Gnb2, ENSMUSG00000090873, Prkar1b, Gpr146, Gm43704, Mad1l1, Gm43338, Lfng,
Gm43703, Wipi2, Actb, Trrap, Arpc1b, Zkscan5, Gm43460, Gm43461, Pomp, Ubl3, Gm15409, ENSMUSG00000108207, Hmgb1, Alox5ap, ENSMUSG00000106674, B3glct, Vps50, Pon3, 1700019G24Rik, Tac1, Gm4876, Cftr, Ing3, Fam3c, Gpr37,
Atp6v1f, Gm43029, Zc3hc1, Cpa4, 2210408F21Rik, Gm42895, Gm13857, Gm14547, Tmem140, Cyren, Wdr91, Cnot4, Ptn, D630045J12Rik, Ubn2, Klrg2, Ndufb2, Gm16272, Ssbp1, Gm38294, ENSMUSG00000102622, Tmem176a, Tmem176b, Hoxa1, Hotairm1,
ENSMUSG00000098537, 5730596B20Rik, Tax1bp1, Gm43966, Itprid1, ENSMUSG00000088832, Gadd45a, Rnf103, Kdm3a, Rnf181, Sh2d6, Gm44435, Gm44202, Gm44145, 1700003E16Rik, Wdr54, Paip2b, ENSMUSG00000072950, Cct7, Gm44941, Pcyox1, 1600020E01Rik, Gfpt1, Gm44417, Gm44418,
Gm45140, Gm44105, ENSMUSG00000107397, 4930590J08Rik, Prickle2, Nup50l, Foxp1, Gm33201, Gm44045, Gm44107, Gm44108, Arl8b, Rad18, Gm43912, Tatdn2, Gm44331, Pparg, Raf1, ENSMUSG00000107994, Tmcc1, ENSMUSG00000092625, Zfp248, Zfp9, Wnt5b, Fbxl14,
Aicda, Gm16556, Pex5, Eno2, Tpi1, Usp5, Cdca3, ENSMUSG00000065765, Zfp384, Mrpl51, Ncapd2, Gm24175, Gm44259, ENSMUSG00000101191, Rad51ap1, Ferry3, Ccnd2, Cracr2a, Tspan9, Tead4, ENSMUSG00000030363, Clec2h, Olr1, Tmem52b, Gabarapl1,
ENSMUSG00000097675, Gm44243, Bcl2l14, Cdkn1b, H4c16, Gm43969, Plekha5, Slco1a6, Cmas, Etnk1, 4930579D09Rik, Gm15499, Sspn, Caprin2, Etfbkmt, AU018091, Gm20553, ENSMUSG00000085039, Cnot3, Leng9, Dnaaf3, Il11, Ssc5d, Sbk3, Gm20715,
Zim1, Zfp324, Zfp446, Vmn1r87, Nop53, ENSMUSG00000093249, Napa, Ccdc9, Bbc3, Mill2, Dmpk, Vasp, Rtn2, Gm44698, Ppp1r13l, Polr1g, Ppp1r37, Relb, Tomm40, Zfp180, Zfp235, Kcnn4, Rps19, B9d2, Gm29763,
Numbl, Sertad3, Fbl, ENSMUSG00000109015, Supt5, Plekhg2, Zfp36, Paf1, Med29, Samd4b, 2200002D01Rik, Gm26920, Zfp566, 1700020L13Rik, ENSMUSG00000109467, Sbsn, Fxyd5, Scn1b, Gpi1, Garre1, Cep89, Faap24, Dpy19l3, Pop4, Gm28453,
Etfb, Etfbl, Klk10, Gm15517, Ap2a1, Bax, Plekha4, Ppp1r15a, ENSMUSG00000110357, Tph1, Gm37613, Gm45235, Gas2, Fan1, Gm44794, Gm44669, Gm44808, Gm44645, Gm44686, Gm44738, ENSMUSG00000087896, Polg, ENSMUSG00000108599, Pex11a, Wdr93,
Ap3s2, ENSMUSG00000097699, Zfp710, Gm45203, Unc45a, Crtc3, Pde8a, Cpeb1, ENSMUSG00000109401, 2900076A07Rik, Homer2, 3110040N11Rik, Gm45845, Gm45016, Efl1, Saxo2, Gm44917, Gm6230, Tmem135, Gm44995, ENSMUSG00000092071, Hikeshi, Gm44861, Gm45220, ENSMUSG00000109037,
Ankrd42, Gm37008, Tenm4, Gm15416, Gm44633, Alg8, Rsf1, Aamdc, Myo7a, Lrrc32, Thap12, ENSMUSG00000086477, Uvrag, Gm45185, Rnf169, Pold3, Gm3200, Atg16l2, ENSMUSG00000110195, Mir139, ENSMUSG00000110301, Lamtor1, Tomt, Rhog, Rrp8,
Tpp1, Mrpl17, Eif3f, Ctr9, Mical2, Psma1, Sox6, Gm32676, Syt17, Coq7, Slc68a2, Cdr2, Tnrc6a, 3100003L05Rik, Kdm8, Xpo6, Sbk1, Sh2b1, Ypel3, ENSMUSG00000055323, Aldoa, Zfp771, Zfp689, B130055M24Rik, Hsd3b7,
Bckdk, Sec23ip, Wdr11, Tacc2, Acadsb, Ikzf5, Oat, Zranb1, Edrf1, ENSMUSG00000109635, Dhx32, Nps, Inpp5a, Adgra1, Ifitm3, Pkp3, Syt8, Tssc4, ENSMUSG00000099240, Tnfrsf23, ENSMUSG00000073778, Gm44789, Gm45042, Gm44714, ENSMUSG00000085573,
ENSMUSG00000084783, Ing1, Gm45592, Spaca7, ENSMUSG00000097421, Atp11a, Mcf2l, Mcph1, Xkr5, 6820431F20Rik, Plat, Gm45555, Gm24335, Adam18, Adam3, Adam9, Tm2d2, Gm16933, Gm45411, Tex15, Ubxn8, Gsr, Gtf2e2, ENSMUSG00000049476, Rbpms,
Gm9951, Gm29243, Dusp4, 5430403N17Rik, Prag1, Trmt9b, Vps37a, Cnot7, Pdgfrl, Pcm1, Fat1, ENSMUSG00000084954, Cenpu, Casp3, ENSMUSG00000109759, Trappc11, Dctd, Gm45830, Neil3, Spata4, ENSMUSG00000089708, Wdr17, Gm45360, ENSMUSG00000045746, Gm16179,
Gm24580, Msmo1, Ints10, Zfp869, Lpar2, Gatad2a, Nr2c2ap, Slc25a42, Arrdc2, Nr2f6, Ano8, Bst2, Tmem38a, Smim7, Arhgap10, ENSMUSG00000097882, Gm45602, Gm8079, Elmod2, Podnl1, Zswim4, Mri1, Gm50464, Rnaseh2a, Get3,
ENSMUSG00000106513, Lonp2, Gm45640, Aktip, Nudt21, Ogfod1, Mt2, Gm45774, Cpne2, Gm7418, Katnb1, Kifc3, Gm31518, Slc38a7, Phaf1, Fhod1, Slc9a5, Enkd1, 4933405L10Rik, Slc12a4, Smpd3, Cdh3, Sntb2, ENSMUSG00000110625, Wdr59,
Zfp1, Gcsh, Gan, Mlycd, Gm45747, Usp10, ENSMUSG00000092329, Gm37609, Map1lc3b, ENSMUSG00000097812, Aprt, Rpl13, Chmp1a, Spata33, Tcf25, Mir21c, Gm48674, Mmp13, Mmp3, Cfap300, Gm32014, Sesn3, Vstm5, Cep295, Slc36a4,
Zfp317, Fbxl12os, Gm48069, Fbxl12, Olfm2, Ilf3, Cnn1, Anln, Herpud2, Gm29642, Septin7, Igsf9b, Prdm10, 4930517E14Rik, Gm39317, Fli1, Gm27163, Gm47775, Msantd2, Or8g36, Hspa8, ENSMUSG00000064791, ENSMUSG00000095118, Jhy, Ubash3b,
ENSMUSG00000111462, Sc5d, Gm47345, Thy1, Nlrx1, Hmbs, Vps11, Gm47238, Ift46, Atp5mg, ENSMUSG00000111082, Mpzl2, Mpzl3, Gm48840, Cep164, Pafah1b2, Zpr1, Nxpe4, Rexo2, Pts, Gm47077, Bco2, Il18, Fdx1, 4930550C14Rik,
Mir5710, Tspan3, Snx33, Cox5a, Csk, Arid3b, 4930461G14Rik, Rps11-ps1, Arih1, Gm33180, Gm49334, Lrrc49, ENSMUSG00000095956, Gm5122, Tle3, Kif23, ENSMUSG00000111232, Fem1b, Map2k1, Rab11a, Dpp8, Usp3, Aph1b, Gm22145, Tln2,
Vps13c, Tcf12, Gm38111, Pigb, Pigbos1, Leo1, Tmod3, ENSMUSG00000065037, C920006O11Rik, ENSMUSG00000110919, ENSMUSG00000111423, Eef1a1, Slc17a5, Gm46138, Filip1, Htr1b, Phip, LOC118567674, Gm25125, Ibtk, ENSMUSG00000103715, Gm22830, Rwdd2a, Pgm3, Snhg5,
Gm47410, Morf4l1, Plscr1, Gm5370, Gm24178, Gm29395, Slc9a9, Gk5, Copb2, ENSMUSG00000051074, Cep70, Gm38327, Gm28087, Armc8, Stag1, Ppp2r3a, Gm47416, Alas1, Gm33564, Dcaf1, Gm37612, Mapkapk3, Nprl2, Cyb561d2, Rassf1,
Uba7, Klhdc8b, Gm37284, Col7a1, Gm42432, Ptpn23, Nradd, Als2cl, Rp31-ps19, Gm39436, Pdcd6ip, ENSMUSG00000111398, Gm31410, Gm33460, Vill, Gorasp1, Ttc21a, Csrnp1, Snrk, Gm26797, Abhd5, Gm47136, Tcaim, Tmem42, Gm9856,
Gm49323, Sacm1l, ENSMUSG00000110834, Clcn5, Tfe3, Rpgr, Ddx3x, Fundc1, Wdr44, Prr32, Plac1, Fhl1, Irak1, Mir718, Mir5132, ENSMUSG00000015290, Slc10a3, F8, Fundc2, Rab39b, Gm25421, Gm14748, Dmd, Jpx, ENSMUSG00000099189,
Gm14860, ENSMUSG00000099287, Pgk1, Gm14857, Srpx2, Gla, Hnrnph2, ENSMUSG00000084645, Tsc22d3, ENSMUSG00000083379, Mbtps2, Eif1ax, Sh3kbp1, Nhs, Ctps2, ENSMUSG00000084689, Pir, Vegfd, Tceanc, Hccs, Vcpip1, Gm39590, ENSMUSG00000088916, Gm15818, Lactb2,
Pi15, Mir30a, Gm10222, Gm28439, Gm28437, Gm28438, Gm37077, Gm38157, Gm37127, Plekhb2, 1110002O04Rik, Uggt1, Lman2l, Tmem131, Unc50, Coa5, Tsga10, Lonrf2, Cnot11, Il1rl2, Il1rl1, AI597479, Tgfbrap1, ENSMUSG00000099576, Nck2,
Tex30, Ercc5, Gm5700, Gulp1, Col3a1, ENSMUSG00000105211, Gm38211, Gm37393, 9330175M20Rik, Myo1b, Gm31812, Inpp1, Asnsd1, Gm28551, Asdurf, Mir7681, Hecw2, Ccdc150, Sf3b1, Hspd1, Hspe1, Mob4, Maip1, Tyw5, Aox4,
Ndufb3, Hycc2, Gm55816, Gm973, ENSMUSG00000103821, Sumo1, Nbeal1, Rpl17-ps1, ENSMUSG00000085842, Eef1b2, Ndufs1, ENSMUSG00000098850, Cmklr2, Gm13754, ENSMUSG00000102140, Fzd5, Pikfyve, Gm28925, Lancl1, Gm37930, ENSMUSG00000101617, Gm28818, ENSMUSG00000094655, Xrcc5, Smarcal1,
Rufy4, Aamp, Pnkd, Cnot9, Zfp142, Bcs1l, ENSMUSG00000093155, Ttll4, Cyp27a1, Tuba4a, A630095N17Rik, Dnpep, Des, Obsl1, Inha, Epha4, Gm28386, Rhbdd1, Daw1, A630001G21Rik, Nucleolin, ENSMUSG00000073627, Gm29097, Atg16l1, Ugt1a7c,
Ugt1a6b, 1700067G17Rik, Ube2f, Scly, Twist2, Gm29100, Gm37600, Hdac4, Pask, Ppp1r7, Septin2, Hdlbp, Sept2, Bok, Macir, Gm29461, Zcchc2, Gm7160, Phlpp1, Gm20753, Vps4b, Dsel, Tsn, Nifk, Gm8321,
Ptpn4, Ddx18, Slc35f5, Nckap5, Dars1, Gm29427, Yod1, Mapkapk2, Eif2d, Gm28914, Rab29, Gm37676, Lemd1, Klhdc8a, Mybph, Tmem183a, Cyb5r1, Klhl12, Gm37935, Arl8a, Elf3, Timm17a, Ascl5, ENSMUSG00000088564, 4933436E23Rik,
Zbtb41, Uchl5, Ro60, Gm29170, Tpr, Odr4, Swt1, Trmt1l, Gm15479, Arpc5, Rgl1, Rgs8, Gm25336, Gm29282, Qsox1, Soat1, Gm37115, Gm37328, Gm38329, Cenpl, Dars2, 4930558K02Rik, Rpsa-ps1, Mettl18, Firrm,
Slc19a2, Gm32569, ENSMUSG00000105249, ENSMUSG00000103242, ENSMUSG00000091393, ENSMUSG00000104194, Uck2, ENSMUSG00000102909, Mir6347, Aldh9a1, Ddr2, Adamts4, Ufc1, Dedd, Pfdn2, Nit1, Gm37145, Ifi209, Ifi207, Cep170, Sdccag8, Zbtb18, Gm26801, ENSMUSG00000104126, Kif26b,
Lefty1, Lbr, Srp9, Mtarc2, Lyplal1, Rrp15, ENSMUSG00000097784, ENSMUSG00000104394, Ptpn14, Atf3, Gm10516, Gm37055, Plekhg1, Mthfd1l, Ulbp1, Stxbp5, Gm25682, Gm48281, 4930598N05Rik, Gm31904, ENSMUSG00000080519, Utrn, Fuca2, Adat2, Pex3,
Hivep2, Gm24343, Gm48844, Gm48068, Gm18942, Nhsl1, Arfgef3, Gm32926, Perp, Ifngr1, Il20ra, 4930455C13Rik, Gm26581, ENSMUSG00000097012, Slc2a12, Mir7663, Tbpl1, ENSMUSG00000112397, Rps12, Gm23130, Vnn3, Ccn2, ENSMUSG00000087400, Arg1, ENSMUSG00000112758,
ENSMUSG00000112597, Gm9767, ENSMUSG00000110744, Gm26564, Col10a1, Nt5dc1, Rev3l, Traf3ip2os1, Slc60a2a, Rpf2, Cd164, 5730435O14Rik, Snx3, Ostm1, ENSMUSG00000086428, Mtres1, Cd24a, Qrsl1, Rtn4ip1, Prdm1, Gm48065, Gm47388, Gm26016, Hace1, Gm5040,
Nus1, Fam184a, Gm47917, Man1a, Gm16998, ENSMUSG00000112327, Hsf2, 4930467K11Rik, ENSMUSG00000094824, ENSMUSG00000077090, Unc5b, Sar1a, ENSMUSG00000112581, Macroh2a2, Fam13c, ENSMUSG00000112566, Cisd1, Rab36, Lss, Slc19a1, Pttg1ip, Sumo3, Gm49325, Ube2g2, Cfap410,
Dnmt3l, Gatd3a, Agpat3, Gm47992, Pdxk, Palm, Gm48495, Tmem259, Abca7, Gpx4, Stk11, Cbarp, Dazap1, Apc2, Adat3, Scamp4, Mknk2, Mob3a, Izumo4, Dot1l, Sf3a2, Plekhj1, Gadd45b, Eef2, Apba3,
Pip5k1c, Mfsd12, AU041133, Slc41a2, Gm34113, Mterf2, Cry1, 4930486F22Rik, Gm15990, Timp3, Gm30073, Actr6, Gm17745, Lta4h, Hal, 2310039L15Rik, ENSMUSG00000111981, Dcn, ENSMUSG00000079183, Dusp6, Gm48085, Gm35722, Slc6a15, Acss3, Csrp2,
Nap1l1, Gm28592, Krr1, Glipr1l3, Gm40765, Tmem19, Ptprr, Yeats4, Gm48772, Cpm, Rap1b, ENSMUSG00000112711, Cand1, Gm38141, Srgap1, Ppm1h, Mon2, Tsfm, Cdk4, Arhgef25, Dtx3, Mars1, R3hdm2, Atp5f1b, Snord59a,
ENSMUSG00000111947, Gls2, Esyt1, Gm29585, Rpl41, Pa2g4, Rab5b, Ormdl2, Sarnp, Bloc1s1, Patz1, Pik3ip1, Gm12592, Limk2, ENSMUSG00000084310, Gm11951, Sf3a1, Ccdc157, Mtmr3, Gm11961, Ascc2, Znrf3, Urgcp, Ube2d-ps, Ddx56,
Ogdh, Ppia, Gm22123, ENSMUSG00000086584, Rab1a, Gm12051, Fam161a, ENSMUSG00000085665, Fancl, Ppp4r3b, ENSMUSG00000086725, Prorsd1, ENSMUSG00000085165, Asb3, Erlec1, Nprl3, Ubtd2, Stk10, Gm12114, Npm1, Ccng1, Slu7, Ublcp1, ENSMUSG00000092889, Ebf1,
Gm37695, Lsm11, Nipal4, Snord96a, Gfpt2, Mrnip, Ltc4s, Canx, Hnrnpab, Gm12205, Aff4, ENSMUSG00000049427, Kif3a, A430108G06Rik, Slc22a21, P4ha2, Anxa6, Gm2a, Sparc, Atox1, Galnt10, Mrpl22, Gm12258, Trim11, 2310058D17Rik,
Iba57, Gjc2, Guk1, Snap47, Jmjd4, Cops3, Med9, Med9os, Rasd1, Gid4, Shmt1, Dhrs7b, Trpv2, ENSMUSG00000085762, Zfp287, ENSMUSG00000086677, Cox10, ENSMUSG00000087497, Elac2, Arhgap44, Myh10, Pfas, Ctc1, Kcnab3os, Rnf227,
Senp3, Tnfsf13os, Tnfsfm13, Tnfsf12, 2810408A11Rik, Neurl4, Gps2, Pelp1, Mink1, Slc25a11, Rnf167, Zfp3, Xaf1, Mybbp1a, Ube2g1, Haspin, Pafah1b1, Tsr1, Srr, Smg6, Ywhae, Rflnb, Dbil5, Gemin4, Timm22,
Nsrp1, Mir423, Git1, Trp53i13, Taok1, Myo18a, ENSMUSG00000064540, ENSMUSG00000065676, Snord4a, Supt6, Sdf2, Pigs, Nlk, Ksr1, Wsb1, Zfp207, Myo1d, Cct6b, Zfp830, AA465934, Pex12, Ap2b1, Taf15, Dhrs11, 4930502E09Rik,
Ggnbp2, Usp32, ENSMUSG00000069785, Brip1, Brip1os, Vmp1, Ptrh2, Rad51c, Tex14, ENSMUSG00000098943, ENSMUSG00000105025, ENSMUSG00000098641, ENSMUSG00000104896, Supt4a, Gm11505, Dynll2, Mrps23, Msi2, C030037D09Rik, 4930556N13Rik, Pctp, Cacna1g, Slc35b1, Gm29477, Spop,
ENSMUSG00000084856, Abi3, Gngt2, Igf2bp1, Gm29202, Gm22423, Nfe2l1, Sp2, Tbkbp1, Gm11592, Gm11594, ENSMUSG00000085586, ENSMUSG00000093004, Psmb3, Cwc25, Spmap1, Snora21, Rpl23, B230217C12Rik, Fbxl20, Top2a, Igfbp4, Smarce1, A830036E02Rik, Krt39,
Krtap9-21, Krt19, Jup, Rab5c, Stat5b, Atp6v0a1, Retreg3, Tubg1, Becn1, Psme3, Rundc1, Gm27029, Ptges3l, Vat1, Nbr1, ENSMUSG00000065251, ENSMUSG00000085594, Dusp3, Cfap97d1, Mpp3, Fzd2, Plcd3, Acbd4, Map3k14, ENSMUSG00000078635,
Kansl1, ENSMUSG00000082706, Mettl2, Tanc2, Cyb561, Gm9910, Taco1, ENSMUSG00000085255, Map3k3, Tcam1, Helz, ENSMUSG00000059706, ENSMUSG00000082544, Axin2, Amz2, Arsg, Slc16a6, 4732490B19Rik, Cog1, Cdc42ep4, Cd300lb, Nat9, Slc38a12, Kctd2, Atp5pd,
Trim80, Slc25a19, Tsen54, Caskin2, Wbp2, Trim65, ENSMUSG00000056032, Jmjd6, Mettl23, Gm16045, Syngr2, Gm20708, Birc5, Cant1, Rnf213, Slc38a10, ENSMUSG00000085636, P4hb, Arhgdia, ENSMUSG00000102881, Alyref, Anapc11, Ogfod3, Hexd, Rab10os,
Efr3b, Wdcp, Apob, Pum2, Wdr35, Gm46323, Osr1, 9530020I12Rik, Ddx1, Nbas, ENSMUSG00000071414, Mir6387, Odc1, Gm22748, Cpsf3, ENSMUSG00000062352, Adam17, Gm49586, Klf11, Kidins220, ENSMUSG00000113774, Adi1, Trappc12, Eipr1, Dld,
Nampt, F730043M19Rik, Gm18939, Lsmem1, Gm17056, Dock4, Zfp277, Lrrn3, ENSMUSG00000112258, Gm36971, G2e3, Ap4s1, Gm6218, ENSMUSG00000096349, Snx6, Cfl2, ENSMUSG00000113209, Psma6, Brms1l, Trappc6b, Pnn, Mia2, Mdga2, Rpl17-ps3, 5830428M24Rik,
Vcpkmt, Sav1, ENSMUSG00000113302, Actr10, Timm9, 2700049A03Rik, Gm47556, Daam1, Jkamp, L3hypdh, Dhrs7, Trmt5, Slc38a6, D830013O20Rik, Sgpp1, Hspa2, 4930426I24Rik, Max, Fut8, Gm24775, Gphn, Atp6v1d, Eif2s1, Zfp36l1, Srsf5,
ENSMUSG00000112880, S2bpcox16, Synj2bp, ENSMUSG00000091947, Sipa1l1, Gm47943, Entpd5, Bbof1, Zc2hc1c, Nek9, Tmed10, Gm47819, Jdp2, Tgfb3, Gm48008, Cipc, Gstz1, Pomt2, Sptlc2, Snw1, Cep128, Sel1l, Spata7, Ptpn21, Ttc8,
Gm47132, Gm26839, Gm10433, Gm48296, Gm10432, Ccdc88c, Atxn3, Cpsf2, Ndufb1, Lgmn, Ubr7, Gm20604, Gon7, Gm28051, Gm47042, Ddx24, Ifi27, Serpina4-ps1, ENSMUSG00000093356, Serpina3a, Serpina3g, Gm47650, Atg2b, Gskip, Papola,
Hhipl1, Gm47188, 3110009F21Rik, Hsp90aa1, Mok, 4921507G05Rik, Tecpr2, Cinp, Cdc42bpb, Zfyve21, Xrcc3, B020018J22Rik, Siva1, Crip2, Esyt2, Gm48079, Itgb8, Gm48681, Tasor2, ENSMUSG00000113259, Net1, Wdr37, Psma2, Mrpl32, AW209491,
Gm48329, Sugct, Epdr1, Sfrp4, Zkscan8, ENSMUSG00000105238, H1f5, H2bc22, H2ac22, Zfp184, Gm11280, Gm11292, H2bc12, H2ac12, ENSMUSG00000104608, Vmn1r210, Abt1, H4c8, Gm11335, H1f2, BC005537, D130043K22Rik, Prl6a1, Gm23206, Agtr1a,
Foxc1, Serpinb1-ps1, Bphl, Gm6129, Pxdc1, Gm15908, Prpf4b, ENSMUSG00000113170, Gm29458, ENSMUSG00000114665, Riok1, Nedd9, Tmem170b, Adtrp, Gm47125, Phactr1, Tbc1d7, Sirt5, Mcur1, Rnf182, Gm33489, Dtnbp1, Mylip, Kif13a, Nhlrc1,
Card19, Bicd2, Ogn, Nol8, Iars1, Gm48052, Sptlc1, Rab24, Ddx41, ENSMUSG00000114633, Caml, Pcbd2, ENSMUSG00000110477, 1700066J03Rik, Ubqln1, Gkap1, Tut7, ENSMUSG00000114354, Ctla2b, Gm49392, ENSMUSG00000113257, Gm47585, Gm47602, Gm47513, Slc71a2,
ENSMUSG00000110393, Uqcrb, Ramacl, Ptdss1, Mterf3, Zfp458, Zfp738, Srd5a1, Nsun2, ENSMUSG00000113790, Ice1, Ndufs6, Mrpl36, Slc12a7, Nkd2, Exoc3, Sdha, Ccdc127, Gm8227, Zfp825, Gm49763, Gm47469, Arb2a, Nr2f1os, Arrdc3,
ENSMUSG00000089827, Edil3, Vcan, Tmem167, Xrcc4, Rps23, Zcchc9, Zfyve16, F2rl1, Poc5, Gm48579, Gm5086, 2310005E17Rik, Gm29501, Gm807, ENSMUSG00000093334, Zswim6, Ercc8, Ndufaf2, ENSMUSG00000098836, ENSMUSG00000099323, Mir1904, Gm15324, Il6st, Gm47827
